Organism: Homo sapiens
Source: ChEA3 tissue library, innate immunity
Content: genes co-expressed with the factor in samples of this tissue

Co-expressed genes (300):
OR5D14, MTCO2P3, OR4K17, OR2X1P, OR1S1, CTD-2195M18.2, RP11-70K10.2, CTD-3233P19.7, RPS27P22, OR52M1, HMGN2P30, RP11-760D2.12, NDUFA5P3, AC009945.4, AC010086.1, NACAP7, RP11-526K21.2, RP5-892G5.2, ZNF705B, SLC25A15P3, HLA-Z, AC016694.2, CLK3P2, RP11-106D4.3, CYMP,
IGHV3-11, RP11-775L16.1, RP11-263C24.3, TRAV18, NDUFB4P8, ZNF29P, DUX4L16, POM121L6P, RP11-777F6.3, AC141272.1, RP11-562A8.1, C6orf58, RP11-322D14.1, GTF2IP6, KRT8P3, TMEM256P2, KRTAP5-4, CIMIP2C, TAS1R3, ZDHHC20P4, FMR1NB, HMGB1P45, TAS2R43, POM121L14P, CIAPIN1P,
RP11-361M10.3, RP11-49K24.5, RNF138P1, HPR, RPL31P52, RP11-883G10.1, RP11-430H12.2, RP11-403I13.10, RP11-157F20.1, AC008746.5, AC006946.12, HOXA4, RP11-280O24.3, GTF2IP2, AC019181.3, DMBT1, IGLV1-47, FDPSP6, RP11-723O4.3, RP11-344P13.3, POU5F1P4, RPSAP43, RP11-173E2.1, DQX1, RHOQP1,
RP11-792A8.3, CAPN13, AC068134.10, CTA-351J1.1, RP11-532F6.2, SERPINA2, ATP8A2P3, FRMD8P1, PRDM9, OFD1P17, C20orf204, CHRNG, OCLM, DUX4L46, FDPSP3, RP11-23J18.1, RPL35AP21, KRT72, ALOX12P2, LRRC14B, AC093838.4, ATP2C2, COQ10A, PKHD1, SMARCE1P5,
TM4SF18, ATG9B, FOXS1, RP11-486M3.3, PPIAP20, CPNE5, WDR87, SETP3, RP11-544A12.5, RP11-134K13.2, CTD-2062A1.2, RIMBP2, NFE2L3P1, HMGB3P20, IGKV3-15, FAM185BP, CT476828.21, CT476828.5, PLSCR2, ANKRD34A, PDC, EFCAB8, ZNF689, TNFRSF13B, RP11-364L4.1,
HM190170.1, ASLP1, RP4-809F4.1, C10orf71, IGHV4-31, TMEM14EP, ZNF658B, LA16C-17H1.3, ZNF586, CRACR2B, RPL3P8, KCNJ10, IGHJ3, FCRL2, SLC7A6OS, DDX53, C19orf44, IGHV3-23, RPSAP5, RPL24P7, RPL21P7, CLRN1, KCTD11, RP11-156P1.2, GLI1,
RPS15AP10, CHST14, TMC1, IGHV3-48, OXSM, ZNF461, RP4-612C19.2, POM121L7P, ZKSCAN3, UBTFL8, UBA52P8, ZIK1, CUZD1, RP11-5P18.1, RP11-435P24.2, SFMBT1, PCDHA10, CD19, IGHJ5, AC139085.2, LRRC56, RPL7AP8, RBM22P4, GRAPL, WDR89,
GPHRB, HMGN1P10, CTC-457E21.5, USPL1, RP11-546B8.5, TMEM25, RP11-678L1.1, RP11-130L8.3, ZNF571, RP11-564A8.4, LGALS14, IGHV1OR15-1, RP11-294C11.4, KRT73, IGLJ3, SPIN3, ASS1P1, RP11-234N17.1, RAET1K, LONP2, PTPRCAP, MTM1, PIF1, YARS2, CC2D2B,
PAX4, FARP2, SLC36A3, CNEP1R1, PGAM1P5, RP11-20O24.1, RP11-763B22.3, GOLGA8IP, CCDC74BP1, CDK4P1, RP1-140J1.4, PNPLA5, AC012513.4, PCGF6, RP11-10L12.2, TUBGCP6, NUDT16L2P, NUP62CL, CDHR2, NAALADL1, RNF113A, ZNF860, MYOT, RP11-244E17.1, RP11-64C12.3,
AC016582.2, UBE3D, PTCD2, AC090958.1, ZNF304, NLRC5, PPEF1, ISOC1, ACTG1P16, PPT2, RP11-109L13.1, MMP20, ACSM6, PPIAP29, ANKRD20A2P, RP1-278E11.3, DUX4L19, ZBTB26, PMS2P9, GPR135, ASXL1, RP11-99A14.1, ZNF669, ANKRD20A11P, RP11-1415C14.3,
A1CF, ZUP1, AC009245.3, RPS26P31, CDC40, CLUL1, SPACDR, RP11-293I14.2, ZNF296, KCNT1, CCNYL2, EVPL, SNTG1, TULP3, DYDC2, ZKSCAN4, DMBT1L1, GPX6, GRM4, RP11-760D2.13, HNRNPA1P22, RESF1, NPAS1, IGHM, LBH,
MPV17L2, MYCT1, XAGE5, RP11-290L7.5, RPL23AP55, ZDHHC22, CTB-31N19.2, HNF4G, RP11-124L9.1, RP11-460E7.8, ITGB7, AC093162.5, RPS4XP7, PHTF1, RP11-436H11.1, NR1I3, GAPDHP68, RPL13AP3, RP11-113D6.10, NT5DC3, SMPD4P1, NSL1, ZNF407, ENPP7P1, KBTBD3

Transcription factor: EVX1 (even-skipped homeobox 1)
